distiproboscis
Drosophila melanogaster, FlyBase phenotype annotations (phenotypic class, or the anatomical structure affected)

The most distal region of the proboscis, contiguous to the haustellum. It contains the labellum.

Identifier: FBbt:00004542
Parent terms: is a multicellular structure; part of proboscis
Child terms with annotated genes: labellum (42)

Genes whose perturbation gives this phenotype (1):
- Dll (Distal-less): Dll<17> (somatic clone) PMID:17027238

Further genes annotated to more specific terms (42):
- Gr22e (Gustatory receptor 22e)
- tfd
- OtopLa (Otopetrin-like a)
- trx (trithorax)
- Gr39b (Gustatory receptor 39b)
- Gr8a (Gustatory receptor 8a)
- pb (proboscipedia)
- Gr59c (Gustatory receptor 59c)
- Scr (Sex combs reduced)
- TfAP-2 (Transcription factor AP-2)
- Ir56b (Ionotropic receptor 56b)
- Ir7g (Ionotropic receptor 7g)
- Gr5a (Gustatory receptor 5a)
- Ir51b (Ionotropic receptor 51b)
- Obp49a (Odorant-binding protein 49a)
- gustA (gustatory-defective A)
- Gr32a (Gustatory receptor 32a)
- Gr22f (Gustatory receptor 22f)
- gustB (gustatory-defective B)
- hh (hedgehog)
- Ir25a (Ionotropic receptor 25a)
- N (Notch)
- Ir76b (Ionotropic receptor 76b)
- Galphao (G protein alpha subunit o)
- Ir7a (Ionotropic receptor 7a)
- Poxn (Pox neuro)
- Dipr (Distal into proximal)
- hth (homothorax)
- wg (wingless)
- alka (alkaliphile)
- Ir67a (Ionotropic receptor 67a)
- Gr33a (Gustatory receptor 33a)
- Ir94f (Ionotropic receptor 94f)
- TrpA1 (Transient receptor potential cation channel A1)
- Gr64a (Gustatory receptor 64a)
- Gr9a (Gustatory receptor 9a)
- Ir7c (Ionotropic receptor 7c)
- dpp (decapentaplegic)
- Gr98a (Gustatory receptor 98a)
- trpl (transient receptor potential-like)
- Kap3 (Kinesin associated protein 3)
- ppk28 (pickpocket 28)
